Organism: Caenorhabditis elegans
Source: WormBase anatomy annotations

Genes expressed here (3):
- fozi-1 (Formin-homology and zinc finger domains protein 1): WBPaper00028855
- unc-130 (Forkhead box protein unc-130): WBPaper00053366
- hlh-8 (Twist-related protein): WBPaper00003174

Structure: M.vlaa
Post-embryonic cell of pedigree M.vlaa.
Identifier: WBbt:0007180
Parent terms: is a post-embryonic cell; is a VML muscle; is a body wall muscle cell from M lineage
